Organism: Homo sapiens
Source: miEAA, miRWalk GO mature

microRNAs (42):
- hsa-miR-128-3p
- hsa-miR-296-3p
- hsa-miR-20a-5p
- hsa-let-7b-5p
- hsa-miR-34a-5p
- hsa-miR-34b-5p
- hsa-miR-98-5p
- hsa-miR-451a
- hsa-miR-34b-3p
- hsa-miR-30a-5p
- hsa-miR-197-3p
- hsa-miR-24-3p
- hsa-miR-146b-5p
- hsa-miR-122-5p
- hsa-let-7g-5p
- hsa-miR-135a-5p
- hsa-miR-335-5p
- hsa-miR-16-5p
- hsa-miR-140-5p
- hsa-miR-222-3p
- hsa-miR-221-3p
- hsa-let-7a-5p
- hsa-miR-423-5p
- hsa-miR-21-5p
- hsa-miR-181c-5p
- hsa-miR-320b
- hsa-miR-10a-5p
- hsa-miR-449c-5p
- hsa-miR-17-5p
- hsa-miR-378a-3p
- hsa-let-7c-5p
- hsa-let-7f-5p
- hsa-let-7c
- hsa-miR-744-5p
- hsa-miR-126-3p
- hsa-miR-522-3p
- hsa-miR-429
- hsa-miR-145-5p
- hsa-miR-26a-5p
- hsa-miR-186-5p
- hsa-miR-320a-3p
- hsa-miR-34c-5p

microRNA set: GO0050910 detection of mechanical stimulus involved in sensory perception of sound
